GO term: succinyl-CoA metabolic process
Species: Homo sapiens
Database: Gene Ontology annotations
Description: The chemical reactions and pathways involving succinyl-CoA, a compound composed of the monovalent acyl group 3-carboxypropanoyl, derived from succinic acid by loss of one OH group, linked to coenzyme A.
Identifier: GO:0006104
Synonyms: succinyl-CoA metabolism
Parent terms: is a acyl-CoA metabolic process
Child terms with annotated genes: succinyl-CoA pathway (1); succinyl-CoA catabolic process (6); succinyl-CoA biosynthetic process (6)
Aspect: biological process
Evidence codes: IBA biological aspect of ancestor; IDA direct assay; IEA electronic annotation; ISS sequence or structural similarity; NAS non-traceable author statement; TAS traceable author statement

Genes annotated directly (5):
- SUCLG2 (succinate-CoA ligase GDP-forming subunit beta): involved in, NAS PMID:9765291; IEA; IBA
- OGDH (oxoglutarate dehydrogenase): involved in, IDA PMID:24495017; IDA PMID:29211711
- DLST (dihydrolipoamide S-succinyltransferase): involved in, ISS
- ACOT4 (acyl-CoA thioesterase 4): involved in, IDA PMID:16940157; IBA; IEA
- SUCLA2 (succinate-CoA ligase ADP-forming subunit beta): involved in, TAS PMID:9765291; IBA; IEA

Further genes annotated to more specific terms (8):
SUCLG1, NUDT7, MMUT, DLD, NUDT19, PCCA, NUDT8, MCEE
